# Mobitz I atrioventricular block

Organism: Homo sapiens
Source: Human Phenotype Ontology gene annotations

Progressive PR interval prolongation with the subsequent occurrence of a single nonconducted P wave that results in a pause. The pause that follows the nonconducted impulse is less than fully compensatory (less than the sum of two normal sinus intervals).

Genes with this phenotype in their diseases (5):
- NKX2-5 (NK2 homeobox 5): atrial septal defect 7 (OMIM:108900, 1/1)
- NPPA (natriuretic peptide A): Isolated atrial standstill (ORPHA:1344, occasional)
- POPDC2 (popeye domain cAMP effector 2): Cardiac Conduction Disease with or without Dilated Cardiomyopathy 2 (OMIM:621367, 2/2)
- SCN5A (sodium voltage-gated channel alpha subunit 5): Isolated atrial standstill (ORPHA:1344, occasional)
- WSB2 (WD repeat and SOCS box containing 2): Luo-Agrawal neurodevelopmental syndrome (OMIM:621552, 1/1)

Identifier: HP:0011707
Synonyms: Mobitz type 1 atrioventricular block; Wenckebach block
Parent terms: is a Second degree atrioventricular block
